ATP5H
Homo sapiens, Harmonizome dataset Pathway Commons Protein-Protein Interactions

ATP synthase, H+ transporting, mitochondrial Fo complex, subunit d. Mitochondrial ATP synthase catalyzes ATP synthesis, utilizing an electrochemical gradient of protons across the inner membrane during oxidative phosphorylation. It is composed of two linked multi-subunit complexes: the soluble catalytic core, F1, and the membrane-spanning component, Fo, which comprises the proton channel. The F1 complex consists of 5 different subunits (alpha, beta, gamma, delta, and epsilon) assembled in a ratio of 3 alpha, 3 beta, and a single representative of the other 3. The Fo seems to have nine subunits (a, b, c, d, e, f, g, F6 and 8). This gene encodes the d subunit of the Fo complex. Alternatively spliced transcript variants encoding different isoforms have been identified for this gene. In addition, three pseudogenes are located on chromosomes 9, 12 and 15. [provided by RefSeq, Jun 2010] (NCBI Entrez Gene Database, 10476)

Link: http://www.ncbi.nlm.nih.gov/gene/10476
Set type: interacting protein
Association: protein-protein associations from low-throughput or high-throughput protein-protein interaction data
Measurement: association by data aggregation

Genes (835):
AARS2, AASS, ABCB7, ABHD12, ACAD9, ACADVL, ACOT8, ACOT9, ACTB, AFG3L2, AGBL1, AGK, AIFM1, AIMP1, AIMP2, AKAP1, AKAP8, ALDH18A1, ALDH1B1, ALDH1L2, ALDH2, ALG1, ALYREF, ANXA2, AP2M1,
APP, ARCN1, ARL8A, ASPH, ATAD3A, ATAD3B, ATP1A1, ATP1B3, ATP2A2, ATP5F1A, ATP5F1B, ATP5F1C, ATP5F1D, ATP5ME, ATP5MF, ATP5MG, ATP5MK, ATP5PB, ATP5PF, ATP5PO, ATXN10, ATXN2L, AUP1, AURKB, BAG2,
BAX, BCAP31, BCAS2, BCLAF1, BMS1, BSG, BYSL, BZW1, C1QBP, C3, CALM1, CANX, CAPRIN1, CAVIN1, CAVIN3, CCAR1, CCDC124, CCDC47, CCDC85C, CCDC86, CCT2, CCT3, CCT4, CCT5, CCT6A,
CCT7, CCT8, CDC42, CDC5L, CDIPT, CDK2AP1, CEP57, CEPT1, CERS2, CHCHD1, CHCHD3, CHCHD6, CHLSN, CHP1, CIRBP, CKAP4, CLPB, CLPP, CLPX, CLTA, CNP, COQ8A, COX17, COX4I1, COX5A,
COX6C, COXFA4, CPSF1, CPSF2, CPSF6, CPSF7, CPT1A, CPT2, CSDE1, CSE1L, CSTF3, CTCF, CUL1, CYB5B, CYB5R1, CYB5R3, DAD1, DAP3, DARS1, DAZAP1, DBT, DDOST, DDRGK1, DDX1, DDX17,
DDX18, DDX21, DDX23, DDX27, DDX28, DDX3X, DDX47, DDX5, DDX50, DDX54, DDX56, DDX6, DHCR24, DHCR7, DHRS7, DHRS7B, DHX15, DHX16, DHX30, DHX9, DKC1, DLD, DMAC2L, DNAJA1, DNAJA2,
DNAJA3, DNAJA4, DNAJC11, DNAJC13, DNAJC7, DNAJC9, DPM1, DPY30, DRG1, ECH1, ECI1, ECPAS, ECSIT, EDC4, EEF1B2, EEF1D, EEF1G, EEF2, EFTUD2, EIF2S1, EIF2S3, EIF3A, EIF3B, EIF3C, EIF3D,
EIF3E, EIF3F, EIF3G, EIF3H, EIF3I, EIF3K, EIF3L, EIF3M, EIF4A1, EIF4B, EIF4G1, EIF4H, ELAVL1, ELOB, ELOC, EMD, EMG1, EPB41L1, EPHX1, EPRS1, ERAL1, ERLIN2, ESF1, ESYT1, ESYT2,
ETFA, EWSR1, EXOSC4, EXOSC5, EXOSC6, FAM120A, FAM162A, FAM186B, FANCD2, FANCI, FAR1, FARS2, FASTKD1, FASTKD2, FBL, FBXW11, FBXW4, FGFBP1, FIP1L1, FKBP8, FLAD1, FMR1, FOXRED1, FUBP1, FUBP3,
FUS, FXR1, G3BP1, G3BP2, GADD45GIP1, GCN1, GEMIN5, GET4, GID8, GIGYF1, GIMAP5, GLDC, GLUD1, GNB3, GNL2, GNL3, GPATCH4, GRPEL1, GRSF1, GRWD1, GTF2I, GTF3C1, GTF3C2, GTF3C3, GTF3C4,
GTF3C5, GTPBP10, H1-1, H1-10, H1-5, H4C6, HACD3, HADHA, HADHB, HARS2, HDHD5, HDLBP, HEXIM1, HK1, HM13, HNRNPA0, HNRNPA1, HNRNPA2B1, HNRNPA3, HNRNPAB, HNRNPC, HNRNPD, HNRNPDL, HNRNPF, HNRNPH1,
HNRNPK, HNRNPL, HNRNPM, HNRNPR, HNRNPU, HNRNPUL2, HP1BP3, HPSE, HSD17B10, HSD17B12, HSD17B4, HSP90AA1, HSP90AB1, HSPA1B, HSPA6, HSPA8, HSPA9, HSPBP1, HSPD1, IARS1, ICAM2, IFI16, IGF2BP2, IGF2BP3, ILF2,
ILF3, IMMT, IMP3, IMPDH2, IPO9, IQGAP1, IRAK1, IRS4, ISCA1, KARS1, KCTD12, KHDRBS1, KHSRP, KPNA2, KPNB1, KRTCAP2, LAMA5, LAMP1, LARP1, LARP4, LARS1, LETM1, LMAN1, LMAN2, LONP1,
LRPPRC, LRRC59, LYAR, LYPLAL1, M6PR, MAD2L1, MAGT1, MAIP1, MALSU1, MARK2, MARS1, MATR3, MCAT, MCCC2, MCM3, MCM5, MCU, MDM2, ME2, METTL17, MICU1, MICU2, MLF2, MLLT11, MMAB,
MMS19, MMUT, MOGS, MOV10, MPHOSPH10, MRM1, MRM3, MRPL1, MRPL10, MRPL11, MRPL12, MRPL13, MRPL14, MRPL15, MRPL16, MRPL17, MRPL18, MRPL19, MRPL2, MRPL20, MRPL21, MRPL22, MRPL24, MRPL27, MRPL28,
MRPL3, MRPL32, MRPL37, MRPL39, MRPL4, MRPL40, MRPL41, MRPL43, MRPL44, MRPL46, MRPL47, MRPL48, MRPL49, MRPL50, MRPL51, MRPL54, MRPL55, MRPL58, MRPL9, MRPS10, MRPS11, MRPS12, MRPS14, MRPS15, MRPS16,
MRPS17, MRPS18A, MRPS18B, MRPS2, MRPS21, MRPS22, MRPS23, MRPS24, MRPS25, MRPS26, MRPS27, MRPS28, MRPS30, MRPS31, MRPS34, MRPS35, MRPS5, MRPS6, MRPS7, MRPS9, MRRF, MSN, MTA2, MTDH, MTFMT,
MTG1, MTIF2, MTPAP, MTRES1, MTREX, MYBBP1A, NAA38, NAP1L1, NARS1, NAT10, NCAPD3, NDUFA12, NDUFA13, NDUFA5, NDUFA8, NDUFA9, NDUFAF3, NDUFAF4, NDUFS1, NDUFS2, NDUFS3, NDUFS7, NDUFS8, NDUFV1, NELFE,
NGRN, NIPSNAP1, NME4, NOA1, NOC2L, NOC3L, NOC4L, NOLC1, NOM1, NOMO3, NONO, NOP14, NOP16, NOP53, NOP56, NOP9, NPM1, NSUN2, NSUN4, NUCLEOLIN, NUDT21, NUP205, OAT, OSBPL8, OXA1L,
PABPC1, PABPN1, PARP1, PARS2, PCBP1, PCBP2, PCCB, PCNA, PCYOX1, PDK3, PES1, PGAM5, PGRMC1, PGRMC2, PHB1, PHB2, PHF5A, PHGDH, PIP4P1, PKP3, PLCD3, PLK1, PLRG1, PMPCA, PMPCB,
PNKD, PNO1, PNPLA6, PNPT1, POLD1, POLDIP2, POLR1A, POLR1C, POLR1G, POLR2A, POLR2B, POLR2C, POLR2E, POLR2H, POLR2I, POLRMT, POP1, PPP1CA, PPP1R10, PPP2CB, PPP2R1A, PPP2R1B, PPP2R5C, PPP6C, PRDX4,
PRDX5, PRKDC, PRMT1, PRORP, PRPF19, PRPF3, PRPF4, PRPF6, PRPF8, PRRC2C, PSMD2, PSMD6, PTBP1, PTCD1, PTCD3, PTGES3, PTRH2, PUF60, PUM3, PUS1, PUSL1, PYCR2, PYCR3, QARS, RAB10,
RAB11A, RAB14, RAB1B, RAB21, RAB5C, RAB6A, RAB7A, RAD23A, RANBP1, RANBP9, RARS1, RARS2, RBBP4, RBFA, RBM14, RBM15, RBM17, RBM19, RBM26, RBM3, RBM39, RBM42, RBMX, RCC1L, RCN2,
RFT1, RNF213, RPL10, RPL12, RPL13, RPL15, RPL17, RPL18, RPL19, RPL21, RPL22, RPL23, RPL23A, RPL24, RPL26, RPL26L1, RPL27, RPL27A, RPL29, RPL3, RPL31, RPL32, RPL35, RPL36, RPL38,
RPL4, RPL5, RPL6, RPL7, RPL7A, RPL8, RPLP1, RPLP2, RPN1, RPN2, RPS10, RPS11, RPS12, RPS13, RPS14, RPS15, RPS15A, RPS17, RPS18, RPS2, RPS23, RPS24, RPS25, RPS26, RPS27,
RPS28, RPS29, RPS3, RPS3A, RPS4X, RPS6, RPS7, RPS8, RPS9, RPSA, RPUSD3, RPUSD4, RRP12, RRS1, RSL1D1, RTCA, RTCB, RTN3, RTN4, RTRAF, RUVBL1, RUVBL2, SACM1L, SARS2, SART1,
SCAMP3, SCO2, SDAD1, SDF4, SDHA, SEC22B, SEC61A1, SEC61B, SERBP1, SF3B1, SF3B2, SF3B3, SF3B4, SF3B5, SFPQ, SFXN1, SGPL1, SHMT2, SKP1, SLC16A1, SLC1A3, SLC1A5, SLC25A1, SLC25A10, SLC25A11,
SLC25A12, SLC25A13, SLC25A18, SLC25A3, SLC25A4, SLC25A5, SLC25A6, SLC27A2, SLC37A4, SLC3A2, SLIRP, SLTM, SMC4, SND1, SNRNP200, SNRNP70, SNRPA1, SNRPB2, SNRPC, SNRPD1, SNRPD2, SNRPD3, SNRPE, SNRPF, SNU13,
SOX15, SPTLC1, SREK1, SRP14, SRP9, SRPRA, SRPRB, SRSF1, SRSF11, SRSF2, SRSF3, SRSF6, SRSF7, SSBP1, SSR1, SSR3, SSR4, ST13, STAT2, STAT3, STIP1, STOML2, STRAP, STUB1, SUCLA2,
SUPV3L1, SV2A, SYNCRIP, SYNE1, SYNGR1, SYNJ2BP, TAF15, TAGLN2, TARDBP, TARS2, TBC1D15, TCP1, TECR, TEFM, TFAM, TFB1M, TFB2M, TFRC, THBS1, THNSL1, THRAP3, TIAL1, TIMM10, TIMM21, TIMM23,
TIMM50, TJP1, TM9SF2, TMED10, TMED2, TMEM109, TMEM205, TMEM33, TMLHE, TMX1, TNPO2, TNPO3, TNS2, TOMM22, TOMM70, TOP1, TOX4, TRIM28, TRMT10C, TRMT112, TRMT6, TRMT61A, TRUB2, TSLIG3B, TSR1,
TTC1, TUBA4A, TUBB, TUBB2A, TUBB3, TUBB4A, TUBB4B, TUBB6, TUFM, TWNK, TXN, U2AF2, U2SURP, UBA52, UBC, UBE2C, UBL4A, UFL1, UQCRC1, UQCRC2, UQCRFS1, UQCRQ, USP10, USP39, USP7,
UTP14A, UTP23, UTP3, VAMP3, VAPA, VARS2, VAT1, VDAC1, VDAC2, VDAC3, VIM, XPO1, XPO5, XPOT, XRCC5, XRCC6, XRN2, YARS2, YBX1, YBX3, YME1L1, YWHAB, YWHAE, YWHAZ, ZC3H11A,
ZC3H15, ZC3H4, ZC3HAV1, ZCCHC3, ZFP91, ZFR, ZMPSTE24, ZNF326, ZNF787, ZNG1F
